# INTS7

Organism: Homo sapiens
Source: Harmonizome dataset Pathway Commons Protein-Protein Interactions
Set type: interacting protein
Association: protein-protein associations from low-throughput or high-throughput protein-protein interaction data
Measurement: association by data aggregation

integrator complex subunit 7. This gene encodes a subunit of the integrator complex. The integrator complex associates with the C-terminal domain of RNA polymerase II and mediates 3'-end processing of the small nuclear RNAs U1 and U2. Alternatively spliced transcript variants encoding multiple isoforms have been observed for this gene. [provided by RefSeq, Dec 2010] (NCBI Entrez Gene Database, 25896)

Genes (16):
INTS1, RPAP2, INTS8, INTS5, INTS2, DCP2, SEM1, HNF4A, NRF1, INTS10, PAXIP1, INTS6, UBC, SOX2, INTS3, CTDP1

Link: http://www.ncbi.nlm.nih.gov/gene/25896
